Phenotype: Vestibular schwannoma
Species: Homo sapiens
Database: Human Phenotype Ontology gene annotations
Description: A vestibular schwannoma (also known as acoustic neuroma, acoustic neurinoma, or acoustic neurilemoma) is a benign, usually slow-growing tumor that develops from the VIIIth cranial nerve supplying the inner ear.
Identifier: HP:0009588
Synonyms: Acoustic Neuroma; Vestibular neurilemmoma; Vestibular neurinoma; Vestibular neurolemmoma; Vestibular Schwann cell tumor; Vestibular Schwann cell tumour
Parent terms: is a Abnormal vestibulocochlear nerve morphology; is a Neoplasm of the inner ear; is a Schwannoma
Child terms with annotated genes: Bilateral vestibular schwannoma (4); Unilateral vestibular schwannoma (1)

Genes with this phenotype in their diseases (8):
- NF2 (NF2, moesin-ezrin-radixin like (MERLIN) tumor suppressor): NF2-related schwannomatosis (OMIM:101000, 62/63)
- KRIT1 (KRIT1 ankyrin repeat containing): Familial cerebral cavernous malformation (ORPHA:221061, very rare)
- KARS1 (lysyl-tRNA synthetase 1): Charcot-Marie-Tooth disease recessive intermediate B (OMIM:613641, 1/1)
- PDCD10 (programmed cell death 10): Familial cerebral cavernous malformation (ORPHA:221061, very rare)
- CCM2 (CCM2 scaffold protein): Familial cerebral cavernous malformation (ORPHA:221061, very rare)
- SPRED1 (sprouty related EVH1 domain containing 1): Legius syndrome (ORPHA:137605, very rare)
- HRAS (HRas proto-oncogene, GTPase): Costello syndrome (OMIM:218040)
- PIK3CA (phosphatidylinositol-4,5-bisphosphate 3-kinase catalytic subunit alpha): Familial cerebral cavernous malformation (ORPHA:221061, very rare)

Genes in whose patients this phenotype was looked for and not seen (1):
- SMARCB1 : SMARCB1-related schwannomatosis (OMIM:162091, 0/2)

Further genes annotated to more specific terms (3):
COQ6, LZTR1, SMARCB1
